negative regulation of lipoprotein lipase activity (GO:0051005)
Mus musculus, miEAA, GO Annotations indirect mature

microRNAs (15):
- mmu-miR-142a-5p
- mmu-miR-297b-3p
- mmu-miR-329-3p
- mmu-miR-340-5p
- mmu-miR-344d-3p
- mmu-miR-344e-3p
- mmu-miR-362-3p
- mmu-miR-410-3p
- mmu-miR-466a-3p
- mmu-miR-466d-3p
- mmu-miR-466e-3p
- mmu-miR-466i-3p
- mmu-miR-466n-3p
- mmu-miR-467g
- mmu-miR-669m-3p
